cardiac neural crest
Danio rerio, Alliance of Genome Resources curated wild-type expression

Neural crest that migrates into the pharyngeal arches and heart, forming connective tissue that separates the vessels of the heart.

Identifier: ZFA:0001648
Parent terms: is a neural crest
Aspect: zebrafish anatomy

Genes expressed here (6):
- crip2 (cysteine rich protein 2): (Pharyngula:Prim-5, RNA in situ) PMID:28258200; (Pharyngula:Prim-5, RNA in situ) PMID:23422196; 1 more
- ets1 (ETS proto-oncogene 1, transcription factor): (Segmentation:14-19 somites, RNA in situ) PMID:40531881
- fli1 (Fli-1 proto-oncogene, ETS transcription factor): (Segmentation:14-19 somites, RNA in situ) PMID:40531881
- sox10 (SRY-box transcription factor 10): (Segmentation:14-19 somites, RNA in situ) PMID:40531881
- sox9a (SRY-box transcription factor 9a): (Segmentation:14-19 somites, RNA in situ) PMID:40531881
- tfap2a (transcription factor AP-2 alpha): (Segmentation:14-19 somites, RNA in situ) PMID:40531881
